# GOBP_SKELETAL_MUSCLE_CONTRACTION

Organism: Mus musculus
Source: MSigDB 2026.2.Mm, GO biological process

skeletal muscle contraction

Members (54):
Actn3, Adgrd1, Adrb2, Atp2a1, Atp8a2, Car3, Casq1, Cav3, Ccdc78, Chrna1, Chrnb1, Chrnd, Chrne, Chrng, Ddit3, Dmd, Dmpk, Eef2, Gaa, Gnas, Grcc10, Gstm7, Gsto1, Homer1, Hsp90aa1,
Jsrp1, Kbtbd13, Kcnj2, Mb, Myh14, Myh3, Myh7, Myh8, Mylk2, Nr4a1, Prkd1, Rcsd1, Rem1, Scn4a, Selenon, Slc8a3, Stac, Stac2, Stac3, Strit1, Synm, Tcap, Tnnc1, Tnnc2, Tnni1,
Tnni2, Tnni3, Tnnt1, Tnnt3

Exact source: GO:0003009
